Organism: Schizosaccharomyces pombe
Source: PomBase single-locus phenotype annotations

Genes whose perturbation gives this phenotype (2):
- atg22 (vacuolar amino acid transmembrane transporter Atg22): atg22delta (deletion, Substance quantification) PMID:21307582
- vma1 (V-type ATPase V1 domain-containing subunit A): vma1delta (deletion, Substance quantification) PMID:19734666

Phenotype: normal vacuolar glycine level
A cell phenotype observed in the vegetative growth phase of the life cycle in which the amount of glycine measured in the vacuole is normal (i.e. indistinguishable from wild type).
Identifier: FYPO:0001626
Synonyms: normal level of glycine in vacuole; normal vacuolar glycine level during vegetative growth
Parent terms: is a normal level of substance in vacuole; is a normal cellular glycine level
